# snRNP binding

Organism: Caenorhabditis elegans
Source: Gene Ontology annotations
Aspect: molecular function
Evidence codes: IBA biological aspect of ancestor

Binding to a small nuclear ribonucleoprotein particle.

Genes annotated directly (1):
- snr-2 (putative small nuclear ribonucleoprotein-associated protein B): enables, IBA

Identifier: GO:0070990
Parent terms: is a ribonucleoprotein complex binding
